microRNA set: mir-4444
Species: Homo sapiens
Database: miEAA, miRBase Family precursor

microRNAs (2):
hsa-mir-4444-1, hsa-mir-4444-2
